GO term: protein-lysine 6-oxidase activity
Species: Sus scrofa
Database: Gene Ontology annotations
Description: Catalysis of the reaction: L-lysyl-[protein] + O2 + H2O = (S)-2-amino-6-oxohexanoyl-[protein] + H2O2 + NH4+.
Identifier: GO:0004720
Parent terms: is a oxidoreductase activity, acting on the CH-NH2 group of donors, oxygen as acceptor; is a catalytic activity, acting on a protein
Aspect: molecular function
Evidence codes: IBA biological aspect of ancestor; IEA electronic annotation; ISS sequence or structural similarity

Genes annotated directly (1):
- LOX (lysyl oxidase): enables, IEA; IBA; ISS

Genes annotated directly: enables, IEA; IBA (4):
- LOXL1 (lysyl oxidase like 1)
- LOXL2 (lysyl oxidase like 2)
- LOXL3 (lysyl oxidase like 3)
- LOXL4 (lysyl oxidase like 4)
